Set: Ca-Ski
Species: Homo sapiens
Database: Harmonizome dataset GDSC Cell Line Gene Expression Profiles
Description: A immortal human uterine cervix-derived cell line cell that has the characteristics: Human cell line derived from uterine cervical epidermoid carcinoma. TKG0366(Deposited from Tohoku Univ.). (Cell Line Ontology, CLO_0050930)
Set type: cell line
Association: gene-cell line associations by differential expression of gene across cell lines
Measurement: gene expression by microarray

High expression (108):
KCNS1, KRT34, EXT2, KRT33A, DYNC2H1, HSF2BP, CEP55, TCP11L1, ITGB6, CKAP5, CAB39, PANX1, NETO2, SAMD9, WDHD1, TNFAIP1, STK3, MRE11, YAP1, VSIG4, BIRC2, IL36R, PSG5, TMEM123, CENPQ,
TLL2, NUP155, GPN1, TRIP13, FOLR3, ZFYVE21, RAD54B, KMT5A, PRIM2, CDKN3, P2RY6, IDO1, UBA6, PSG6, PICALM, EED, CDCA4, DLGAP5, THBD, MAP4K5, KRT33B, NPC2, PEX13, ZDHHC7, KDM6A,
OSR2, ZNF318, NEURL1, IL36G, PSG3, IRX4, ZNF45, MRPS17, ZNF165, CDC6, PSG9, RASGRF1, TARS1, PLAUR, POLD3, MYO1B, HCG4, HSPA4L, YWHAH, BRIX1, STAG3, PYGL, BRD7, WDR70, PTPN21,
KCNH4, CSF2, B4GALT4, KISS1, PSG2, AURKA, GSK3B, HSPA1L, SYNE2, SERPINE1, CD40, PRPS2, CYP27B1, ERO1A, FUT8, MTMR2, ANOS1, MNAT1, GINS1, CRYGA, BIRC3, SERPINB7, CENPI, NCF2, ZNF214,
TMPRSS11D, SPCS3, CDC50B, TMEM126B, DUSP11, SERPINB2, KIF23, PALS1

Low expression (195):
DET1, NSMAF, SCGB2A2, IL2, IDE, GSTM1, ASB8, YY1AP1, LOC647070, FUZ, ZNF211, ANKRD6, PIGG, ADAM21, PRKACG, FBN1, DAAM2, TBX5, DYRK4, PLCL2, SLC22A14, GPM6B, ALG9, LPXN, GRIA3,
MPC1, MRPL46, NOX1, NME4, NAG18, SUSD5, TTC13, CCDC92, ATXN2L, RAB33B, ZNF528, PSKH1, COL1A2, SEC31A, PLA2G1B, PRLR, PHF7, NR1H3, MRPL44, ZBTB20, ACAD10, BAHCC1, ITGA4, TDRD3, MAGEH1,
SMG6, RPS27, SEPHS2, C2CD2L, TEX264, ZNF419, PLCB4, DAP3, HYAL2, PLPPR4, CIRBP, ZNF506, TMEM115, ARHGDIG, SLC27A2, ENPP4, ADAMDEC1, EDAR, PYHIN1, CBX5, IGF2-AS, PARVB, HTT, SIL1, PAX4,
DRC3, UROS, DCP1A, PLCB1, TRERF1, SCN1A, FMO5, GLRA1, COL5A2, KLHL22, PADI1, ZNF134, ABCG1, PMF1, HYAL3, USP12, BMPER, ZNF75D, TPT1, CPT2, LOC644450, DCAF1, RPS15A, PEX14, RO60,
PDE4B, ANK2, JPH3, N4BP2L1, SCCPDH, ENPP3, SLC25A31, DDX49, LINC00339, ZNF672, SSBP3, CACNA2D3, SCN11A, CHN2, PBLD, GCNT2, KIF5C, GORASP2, MEF2A, FKTN, PTP4A3, H2AC17, COL3A1, TMBIM4, SPARCL1,
QPCT, DNAJC11, CADM1, TSNAX, HNRNPH1, POR, TCL6, CYSLTR1, DCAF8, TSPAN32, PTN, VPS11, RANBP3, RPS14, DNAH17, MCF2, MST1, SEC61A1, BFSP1, CYBB, FUS, LAT, ITIH2, SRA1, HHLA1,
NUFIP1, XAF1, CHST2, CSF1R, SCYL3, MKRN3, AQP6, NUDT7, FGF5, TNRC6B, THAP7, PLXDC1, CRBN, SAFB2, RRP15, POMT2, NDUFA13, VIP, RUNX1T1, FHL1, B3GALNT1, TM4SF20, ISL1, CERK, DPH5,
DOP1A, PKN1, SDHC, ASCL1, SULT1C2, KLRD1, ZNF407, FLJ11292, SESN1, CHST12, OR3A1, CLEC4E, PSMB1, LRRC41, HIVEP3, RNASE2, HUWE1, PDE4D, NAALAD2, OTUD7B
